# Retinoschisis

Organism: Homo sapiens
Source: Enrichr library DisGeNET
Set type: genes associated with a disease
Resource: https://www.disgenet.org

Genes (10):
- ERG (ETS transcription factor ERG)
- COL2A1 (collagen type II alpha 1 chain)
- DMD (dystrophin)
- FNDC3A (fibronectin type III domain containing 3A)
- PHEX (phosphate regulating endopeptidase X-linked)
- ACTB (actin beta)
- NR2E3 (nuclear receptor subfamily 2 group E member 3)
- ACTG1 (actin gamma 1)
- RPGR (retinitis pigmentosa GTPase regulator)
- RS1 (retinoschisin 1)
